Organism: Mus musculus
Source: miEAA, GO Annotations indirect mature

microRNAs (32):
- mmu-miR-3089-5p
- mmu-miR-139-5p
- mmu-miR-1195
- mmu-miR-7068-3p
- mmu-miR-19b-3p
- mmu-miR-665-3p
- mmu-miR-466q
- mmu-miR-301b-3p
- mmu-miR-3082-5p
- mmu-miR-466o-3p
- mmu-miR-804
- mmu-miR-362-3p
- mmu-miR-329-3p
- mmu-miR-764-3p
- mmu-miR-3108-5p
- mmu-miR-7018-3p
- mmu-miR-466i-3p
- mmu-miR-1843b-5p
- mmu-let-7b-5p
- mmu-miR-5135
- mmu-miR-467f
- mmu-miR-669c-3p
- mmu-miR-7023-3p
- mmu-miR-1894-3p
- mmu-miR-539-5p
- mmu-miR-466f-3p
- mmu-miR-466m-3p
- mmu-miR-7b-5p
- mmu-miR-669f-3p
- mmu-miR-3572-3p
- mmu-miR-382-5p
- mmu-miR-759

microRNA set: negative regulation of monoatomic ion transport (GO:0043271)
